PHLPP1
Homo sapiens, Harmonizome dataset KEA Substrates of Kinases

PH domain and leucine rich repeat protein phosphatase 1. This gene encodes a member of the serine/threonine phosphatase family. The encoded protein promotes apoptosis by dephosphorylating and inactivating the serine/threonine kinase Akt, and functions as a tumor suppressor in multiple types of cancer. Increased expression of this gene may also play a role in obesity and type 2 diabetes by interfering with Akt-mediated insulin signaling. [provided by RefSeq, Dec 2011] (NCBI Entrez Gene Database, 23239)

Link: http://www.ncbi.nlm.nih.gov/gene/23239
Set type: kinase
Association: substrate-kinase associations from low-throughput or high-throughput phosphoproteomics data
Measurement: association by data aggregation

Genes (3):
- AKT1 (AKT serine/threonine kinase 1)
- AKT2 (AKT serine/threonine kinase 2)
- AKT3 (AKT serine/threonine kinase 3)
